# MYO3A (myosin IIIA)

Organism: Homo sapiens
Source: KEA3, ARCHS4.coexp library
Content: genes co-expressed with the kinase across public RNA-seq samples

Co-expressed genes (300):
A1CF, ABCA5, ABCC8, ACTBP14, ACTG1P9, ACVR1C, ADCYAP1, AKAIN1, ANXA7, ARFGEF3, ARL1, ASXL3, ATP6AP2, ATP6V1D, BEX1, BEX2, BMP5, BSND, C2CD4A, C2CD4B, CACNB2, CADPS, CASR, CD46, CD99,
CDC42BPA, CDC50B, CDS2, CEACAM16, CEP126, CFC1, CFC1B, CHGB, CHST9, CLDN14, CMTM8, CNNM1, CNTN1, CNTN4, CPE, CPNE3, CPNE8, CRYBA2, CSNK1A1, CXXC4, CYSTM1, DEUP1, DMBT1L1, DNAJC12, DNAJC3,
DPP6, DYNLT3, DZIP3, EDARADD, EDN3, EGFEM1P, EGR4, ELAPOR1, ELL2, ENAM, ENPP2, ENPP5, ENTPD3, EPCAM, ERLEC1, ERLN, ERO1B, ESPNP, ESRRB, ETNK1, EYA4, EYS, FAM131C, FAM167A, FAM174A,
FAM174B, FAM238B, FAP, FAR2P2, FEV, FFAR1, FNDC3A, FXYD2, FXYD6-FXYD2, G6PC2, GABRB3, GAD2, GC, GCG, GCH1, GCK, GIPR, GLP1R, GNAS, GNG4, GOLM2, GPR119, GPR148, GPX3, GRM7,
GRM8, GRXCR1, GRXCR2, GSTO2, HADH, HEPACAM2, HMGCLL1, HOOK1, HSD17B12, HSD17B14, IAPP, ICA1, IL23A, ILDR1, INS, INS-IGF2, ISL1, KCNA5, KCNB2, KCNJ6, KCNK16, KCNK17, KCNK3, KCNMA1, KCNMB2,
KCNQ4, KIAA0319, KL, KRT222, LCLAT1, LHFPL5, LMBRD1, LOXHD1, LOXL4, LRP11, MAFA, MARVELD2, MBOAT4, MCOLN3, MOB1B, MRAP2, MRLN, MTMR7, MTUS2, NAA20, NAT2, NEUROD1, NKX2-2, NKX6-1, NOL4,
NPTX2, NR0B1, NUDT9, NUPR2, OTOA, OTOF, OTOG, OTOGL, P2RX2, PAK3, PALS2, PAM, PAPSS2, PARM1, PAX6, PAXBP1P1, PCDH15, PCDH17, PCSK1, PCSK1N, PCSK2, PDK4, PDX1, PDXDC2P, PEMT,
PER2, PFKFB2, PFN2, PHTF2, PJVK, PLAGL1, PLCXD3, PNPT1P1, POU4F3, PRELID3B, PRXL2C, PTBP1, PTBP2, PTEN, PTPN3, PTPRN, PTPRN2, PTPRQ, QPCT, RAB3B, RCAN2, RCAN3, RFX6, RGPD5, RGPD6,
RGS4, RGS7, RGS9, RIIAD1, RIN2, RIPPLY2, RNASEK, RNF128, ROBO2, RPH3AL, RRAGD, SAR1B, SCG2, SCG3, SCG5, SCGB2A1, SCGN, SCOC, SEC11C, SEC22B, SEC24D, SERTAD4BP, SGCE, SH3GL2, SHISAL2B,
SIM1, SLC16A12, SLC25A34, SLC26A4, SLC26A5, SLC2A13, SLC30A8, SLC35G2, SLC36A4, SLC38A4, SLC7A14, SLC7A2, SLC7A8, SNRPN, SPAG16, SSR1, SSR4, SSTR1, SSTR2, SSTR3, ST18, ST8SIA3, STRC, STRCP1, STX1A,
SURF4, SUSD4, SYNE4, SYNGR4, SYT13, SYT16, SYT7, TBC1D24, TECTA, TENT5A, THAP5, TM4SF4, TMC1, TMED4, TMED6, TMED8, TMEM132E, TMEM14A, TMEM17, TMEM176B, TMEM196, TMEM200A, TMEM236, TMEM33, TMEM59,
TMEM61, TMIE, TMOD1, TPD52, TSPAN2, TSPEAR, TSPYL1, TTC39A, TTC8, TTR, TUNAR, TUSC3, TVP23B, UCN3, UNC79, USH1C, USP2, VLDLR, VPS37A, VWA5B2, WFS1, WNT4, YIPF6, ZDHHC2, ZNF483
